Organism: Macaca mulatta
Source: Gene Ontology annotations
Aspect: cellular component
Evidence codes: IBA biological aspect of ancestor; IEA electronic annotation

Genes annotated directly (2):
- IL12A (interleukin 12A): part of, IBA; IEA
- IL12B (interleukin 12B): part of, IBA; IEA

GO term: interleukin-12 complex
A protein complex that is composed of an interleukin-12 alpha (p35, product of the IL12A gene) and an interleukin-12 beta subunit (p40, product of the IL12B gene) and is secreted into the extracellular space.
Identifier: GO:0043514
Synonyms: IL-12 complex
Parent terms: is a extracellular protein-containing complex
